hypertension and brachydactyly syndrome
Danio rerio, Alliance of Genome Resources disease annotations

A syndrome characterized by brachydactyly type E, severe salt-independent but age-dependent hypertension, an increased fibroblast growth rate, neurovascular contact at the rostral-ventrolateral medulla, altered baroreflex blood pressure regulation, and increased risk of stroke when untreated that has material basis in heterozygous mutation in PDE3A on 12p12.2.

Identifier: DOID:0111247
Synonyms: Bilginturan brachydactyly; Bilginturan syndrome; BRACHYDACTYLY-ARTERIAL HYPERTENSION SYNDROME; brachydactyly type E with short stature and hypertension; brachydactyly with hypertension; HTNB
Parent terms: is a brachydactyly; is a autosomal dominant disease; is a hypertension; is a syndrome
Evidence codes: IEA electronic annotation

Associated genes (1):
- pde3a (phosphodiesterase 3A, cGMP-inhibited): implicated via orthology, IEA based on PDE3A (Hsa)
